Regulator (lncRNA or gene): MIR122 (microRNA 122)
Species: Homo sapiens
Database: LncTarD

Negatively regulated targets (1):
- UCA1 (urothelial cancer associated 1): Bile duct carcinoma, cell migration(+);ERK/MAPK signaling pathway(+);cell invasion(+); PMID 31106658
